# ISL2 (ISL LIM homeobox 2)

Organism: Homo sapiens
Source: ChEA3 tissue library, lung
Content: genes co-expressed with the factor in samples of this tissue

Co-expressed genes (300):
DHX37 VAX2 ADRA2C GBX2 HJURP FOXL2 DDN AURKB UFSP1 CCDC137 SLC45A1 CALR3 HAPLN2 RP11-474G23.1 CT62 MYBBP1A H2BC13 KCNK15 LRPPRC CTD-2139B15.1 DDX31 CDCA3 DAP3 DDX12P CTPS1
AC145212.1 AC006486.9 OR10AE3P RAD51AP1 UBE2C NOP2 TROAP RP11-49P4.7 EMG1 CTB-60B18.22 AC005307.3 PITX3 GATA4 TRAIP CKS1B RCC1 DNAJC11 DDX27 EXOSC3 RBM19 PSMD1 WDR4 RTEL1 DNAAF19 KIF4B
GAPDH H2AC3P PPAN RP11-109L13.5 RPS6KB2 RBM15 ACAD9 H2AC10P ATXN7L2 PUS1 USP39 RFC5 MELK UBE2T UNCX WDR70 MECR C19orf81 GPHN CDC6 TRMT11 H3C8 H2AC11 PTCD3 PDSS1
TFAP2A AF131216.1 RMND1 CTB-14A14.2 PKMYT1 OR8B9P ANKRD63 CDCA2 DAMA-236L13.20 RP11-475E11.9 AC006538.4 RP11-96L14.8 AJM1 SACK1D CLPB ABCC11 H2BC7 RRP7BP RRP9 ALG8 RRM2 TIGAR TAF13 SHC1 UBE2S
C5orf34 TEKT4P2 CLTA RAD54L PMS2 MNAT1 SNRPA FIGNL2 VSIG8 RNGTT MAGOHB ZNRF2P3 BOLA2P1 RP11-22B23.1 RP11-977G19.10 RP5-862P8.3 SYCP2L PMS2P4 RPS21 RFC3 KCTD13 LNP1 GARIN5A IGF2BP3 MAP3K14
ASPHD1 HOXD11 REEP4 CHTF18 UTP14A NUP35 WRAP53 H2BC4 LARS2 GRHPR H2BC15 BRME1 HROB MCM10 PFDN6 CDK8 RIPPLY2 PMF1-BGLAP PHOSPHO2 POLR1E WT1 ZNF775 CROCCP2 KLF2P3 AC018712.2
ADCK5 L3HYPDH CIP2A ID3 PEX14 KIFC1 FANCG NMT1 DBF4B BCL2L12 MRPS30 TCHH CDCA8 TEAD4 SART3 RP11-77K12.1 PUS7 CRH CCR10 B4GALNT1 ZNF696 CCDC142 ZC3HC1 ANAPC7 MCIDAS
THUMPD2 KHDC4 TWNK NAGS DIAPH3 FLAD1 H4C3 RNF216 RHBDD3 ST7L BUB1 NOL10 CCT4 HNRNPAB PPAT FANCA ZNF786 MMP17 FAM43B METTL1 MATN1 RPTOR FBF1 MYPN SMG5
NUP43 AURKA NOC4L RP11-53M11.5 MYO19 REXO4 RP11-33B1.1 POLR2D ADGRF3 PANK4 ELAC2 HSPA14 TFPI2 H4C16 TRIM37 SULT4A1 IGHMBP2 FAM86HP AC004987.10 GTPBP4 PYCR3 LDHB GSS ABCB8 TEDC1
NPHP3-ACAD11 FAHD2A NUP88 TBX20 NOP58 PPIA NDOR1 NCAPG2 MARS1 KREMEN2 TRPC4AP SNAP25 TRAP1 TGIF1 RP11-1021N1.1 HCG4P5 MTX1 CSTF3 CLNS1A PRKDC TMEM217 MRM1 MSH2 PTDSS2 NRG2
NPM3 C19orf73 PARPBP RP1-169K13.3 AC104532.2 ARMH4 AUP1 HOXA11 TIMM44 EZH2 SLC5A6 INCENP H4C5 RP11-262H14.5 SRBD1 TEDC2 IGF2BP1 RBFA ORC1 ZNF593 CTU2 PHF20 SUV39H2 WRN HOXD3
TUBG1 TOE1 VCP CHCHD3 PRDM13 VARS1 POLR3B MPHOSPH10 CPNE1 C1QBP ARHGEF39 TFB2M MBLAC1 RP11-145E5.5 RBM39 H2BC18 RAD18 RIC8B CCDC71 PDCD11 AC141586.5 CCDC61 OTP OTUD6B HSP90B1
